Organism: Homo sapiens
Source: ChEA3 tissue library, liver
Content: genes co-expressed with the factor in samples of this tissue

Co-expressed genes (300):
ZNF280B ZNF284 DPP6 CRB1 RP11-113I24.1 MYO3B GABBR2 CNR2 SCRG1 RP11-354K4.1 BROX CCR4 IL5RA SERAC1 CPEB1 ZNF333 KIAA1210 LMO3 RP11-154D6.2 TOX4 RP11-350G24.2 KAT7 DCLRE1C FAM76A BCDIN3D
SLC26A4 NTNG1 GDPGP1 KLLN SHOX PCDHB1 CTD-2062F14.2 CD3G MTHFD2P1 RPGRIP1 CDKL1 SLITRK2 SENP2 ZNF688 EYA1 RP5-928E24.4 MYOG LLNLF-187D8.1 TNIP3 CHST5 SYT14 GPATCH2 GCM1 ELAVL3 PPM1N
RNASEH2B ZNF66 GPR85 RPS3AP46 PPIL6 DNAJB5P1 DR1 ZNF527 ZNF268 TRIM72 TNFRSF13C EFR3B CNKSR2 XKR6 KHDC1 UBTFL9 PDGFA SPATA17 ZNF70 SIX3 C10orf67 ADRB1 DCUN1D3 HMGN1P14 RP5-994D16.11
PCNX2 EMX2 LRRC37A FKBP9P1 ZNF320 RP11-93O17.2 RAD52 ZNF100 SLC60A2P1 RSRC1 CELF5 RP11-43P5.1 TNFSF13B CACNA1A NEK8 HTATSF1P1 FAM110D AC091493.1 PARD6B SENP5 CCNDBP1 CSF2RA PGBD4 MSX1 UBTFL11
SLITRK4 FAM110B AICDA SFI1 ZNF578 PLAG1 DPPA4 CD47 TDRD12 SPMIP8 PAFAH1B2 GBP1P1 RBFOX3 ZNF426 USP27X RPS2P45 RP11-358L22.2 KCNA4 ADNP GJD2 GRIA4 RP11-503N18.5 SLC25A48 SNHG33 SRGAP2B
ZDHHC15 NPM1P46 TRIML2 RP11-820K3.2 CDKAL1 FGF8 MIR9-1HG ZSCAN23 RAB12 CDC42SE1 ALG14 SAG KCNMB1 BCL10 PPIAL4G TIMM50 MS4A2 STAG2 TIAL1 FGF18 AC003002.6 NABP1 ZSWIM1 SUZ12P1 IL1RAPL1
RP11-435I10.5 GDAP2 CYCSP35 AC083899.1 KB-1980E6.2 RP11-473P24.2 OR7E55P LYPD4 PIGX SCUBE1 KB-1247B1.1 SLU7 PLCE1 MAGED4 ATP8A2 TBR1 ZNF26 BLTP3A OR7E148P RP11-537I16.2 RPL3 RIPPLY3 RAD51C ROR1 CFAP157
RHD RNASEH1 RP11-346C16.1 TRO ANKS1B ABC7-42418200C9.1 GRM3 RP3-468K18.5 RP11-112L18.1 AC008686.1 ZNF738 TRIM13 DAAM1 CHRNA6 ME2 HNRNPA1P54 GRM7 RP11-451G4.2 ZNF414 KXD1 RPL6P21 POM121L8P H3-5 RBM22P2 RP11-111M22.2
METTL9 ARHGAP44 PXYLP1 PAN3 USF1 ZDHHC2 ZBTB8B RP4-569D19.5 AC000367.1 WNT3 CBLIF CEP152 FBXL17 ZNF570 MRPS23 PPP3CA BAG4 AC009506.2 RP11-185O21.1 RPL23A RPS6KA6 RBMXL3 CASP3 AFG3L2P1 AC104297.1
AC073055.2 DDX43P1 RP11-584P21.4 LRP12 TPTE2P2 RP5-1106H14.1 RPL7AP64 RP11-451O18.1 ERHP1 RP11-344N17.6 ATP5PBP7 CEP83 AC004386.4 RP11-346J10.3 RP11-552E4.3 FAF2P1 C16orf54 CYP2T3P STK31 ZNF652 ANK3 KRTAP5-4 ZRSR2 EFNA5 RP11-308D16.1
SUMO2P6 KCNJ3 RP5-1121H13.1 RP11-540D14.8 KRABD2 OPRK1 JAM3 RP11-708H21.1 RPL34P18 ERCC4 RBM14-RBM4 ZNF546 PAX5 ASAP1 CTD-2033A16.2 EIF4E RP11-146N23.1 MTCYBP15 CTC-559E9.13 LINC00933 MAPK6P4 NOP58 RP11-54I5.1 C19orf44 DNASE1
EIF1AXP2 MAB21L1 AC006509.7 VPS8 RP3-468K18.7 NMD3 H3C9P NXPE1 RIT1 SAMD13 DNMT3A CTD-2299E8.1 RP11-477G18.1 PTGIR SBNO1 CEP44 OTUD3 HDAC9 RP11-529H22.1 PHF5AP1 PHB2 ZNF709 NOP56 ANKRD13D PTGES3L

Transcription factor: ZNF285 (zinc finger protein 285)
